microRNA set: LRRC19
Species: Homo sapiens
Database: miEAA, miRTarBase mature

microRNAs (1):
hsa-miR-335-5p
